Phenotype: decreased circulating lactate level
Species: Mus musculus
Database: Mouse Genome Informatics, Mammalian Phenotype annotations of single-gene genotypes
Description: reduced amount of lactate in the blood which is produced from pyruvate by lactate dehydrogenase
Identifier: MP:0013404
Parent terms: is a abnormal circulating lactate level

Genes whose perturbation gives this phenotype (13):
- Cebpd (CCAAT/enhancer binding protein delta): Cebpd<tm1Pfj>/Cebpd<tm1Pfj> PMID:16873376; Cebpd<tm1Pfj>/Cebpd<+> PMID:16873376
- Ednrb (endothelin receptor type B): Ednrb<tm1.1Nrd>/Ednrb<+> PMID:26240367
- Foxk2 (forkhead box K2): Foxk2<tm1.2Sven>/Foxk2<tm1.2Sven> PMID:30700909
- Klf15 (Kruppel-like transcription factor 15): Klf15<tm1Jain>/Klf15<tm1Jain> PMID:17403374
- Lmna (lamin A): Lmna<Gt(S7-1F1)Sor>/Lmna<Gt(S7-1F1)Sor> PMID:21818413
- Oxct1 (3-oxoacid CoA transferase 1): Oxct1<tm1a(KOMP)Wtsi>/Oxct1<tm1a(KOMP)Wtsi> PMID:21209089
- Pdk4 (pyruvate dehydrogenase kinase, isoenzyme 4): Pdk4<tm1Rhar>/Pdk4<tm1Rhar> PMID:16606348
- Pfkm (phosphofructokinase, muscle): Pfkm<tm1Fbos>/Pfkm<tm1Fbos> PMID:19696889
- Slc13a5 (solute carrier family 13 (sodium-dependent citrate transporter), member 5): Slc13a5<tm1.2Helf>/Slc13a5<tm1.2Helf> PMID:21803289
- Sod2 (superoxide dismutase 2, mitochondrial): Sod2<tm1Cje>/Sod2<tm1Cje> PMID:7493016
- Tmlhe (trimethyllysine hydroxylase, epsilon): Tmlhe<em1Plaa>/Tmlhe<em1Plaa> PMID:34728372
- Ucp2 (uncoupling protein 2 (mitochondrial, proton carrier)): Ucp2<tm1Rcq>/Ucp2<tm1Rcq> PMID:17395745
- Wdr45 (WD repeat domain 45): Wdr45<em1Wrst>/Wdr45<em1Wrst> PMID:34043061; Wdr45<em1Wrst>/Y PMID:34043061
